EP300 (EP300 lysine acetyltransferase) (part 5 of 5)
Homo sapiens, TFLink, small- and large-scale evidence

Targets, continued:
WDR43, ZNF852, OR51F2, NXT1, UGGT1, CCR2, SPDYA, PNRC1, TGS1, SERPINI1, TXNDC11, FUT4, PLCL1, PADI1, AMZ1, MFAP1, RPS27A, SOWAHA, ASPA, SOST, SMARCD2, GBA2, LYN, NKX6-1, PROS1,
DIS3L2, TOM1L1, FCRL1, SIAH3, GPX7, MRPS27, MAMLD1, MRPL23, MAP4K5, RANBP1, FYN, C1R, FBXO21, GSK3A, FLRT1, FASTKD3, C5orf58, GUCY2D, PTGIR, CFAP90, PRH1, TAFA1, SYT10, IL17RE, ASCL5,
C17orf113, ECT2L, CCDC140, NPL, SLC13A4, HSPA5, LNX1, XG, MYT1L, P2RX4, OST4, SCG2, HSD17B1, NHERF2, ABHD12, PLP1, RIPK1, KCP, LGALS9, NAF1, HSPA1B, SERP2, RAB7B, PCGF1, NT5E,
AREG, TLN1, SLC5A1, SOCS5, INPP5D, FTO, IKZF3, COL4A5, UBASH3B, CKS1B, CATSPERZ, PRKCA, GSTA4, IQCN, AMDHD1, THBS1, ATXN1L, LINGO2, KANSL1, LRGUK, KCNN1, ACTR3B, TPCN2, TRBV7-2, C4orf33,
SLC66A1LP, ZNF630, ZBTB11, TBC1D16, SPMIP3, OLAH, SLC10A4, PSMA6, CIMAP1C, CALB1, RIMS2, ACOXL, CXCL17, NUTF2, SLC19A2, CRACDL, AXDND1, MARS2, PPEF1, NALF2, FBXL19, NTSR2, HOXA1, DCTN2, ARHGDIB,
ARHGEF16, MAGT1, PCGF2, RRAGC, ARIH2OS, CAMK4, ELAVL2, RAB1A, TARS1, NOC3L, ANKRD18B, USP13, S100Z, PUS1, C2orf80, SYNGR3, ZFHX2, CUL4A, VPS50, DNAJC5G, RPS10-NUDT3, TMBIM1, ALKBH7, ZBTB16, RBM11,
NPB, POLR1F, NEUROG2, TIMMDC1, RUNX3, KMT2C, EIF4G2, MRPS28, ZNF77, ZNF441, PUM1, CCDC50, TVP23A, NCAPH2, GPD1, CEP295NL, FAM187A, ZNF597, TMEM266, RPL31, SCAMP1, RPL10, LRRC19, NPEPL1, CAMK2B,
OLFM3, COX7A2L, FAM181B, ELK1, DCAF12, FOXO1, C2orf69, MPIG6B, ASAH1, TMEM67, TCF24, ATP6AP1, SPINK9, IGF1R, OR2G2, CASS4, MAMDC2, PLN, TBCE, TRAJ12, LYVE1, FSIP1, RFPL2, DUSP7, LMO1,
SERPINB13, CAB39L, RASL12, PROM1, PPM1L, TGOLN2, GLCE, IGLV3-16, GDPD2, DOK3, ATP2A3, MARCOL, SON, DACT1, ARMC7, RNF180, MED10, LYL1, PEG3, FOXD2, C7, LAD1, KLHDC7B, ASAP1, IFT43,
EXOC3L1, GDI2, TRIM64B, AFF4, IPO11, ZNF584, KRTAP17-1, DDC, ELMOD3, CELA3A, USP35, PIGU, S100A16, ARL4C, JOSD1, HELT, RBM12, KIF16B, ARHGAP31, C1orf54, CHIC1, MYH10, TMEM229A, ZNF670, SORCS3,
LINGO4, ZFP14, TBCC, CCDC43, SRPX, TMEM171, FCN3, SRGAP3, TOLLIP, TMF1, TIGIT, PHF23, IDUA, NGDN, SMG8, DOCK10, ANGEL2, SYT7, CD164, LASP1NB, BHLHA15, ENOX2, HTR3A, LRRFIP2, ERP29,
RXYLT1, C5orf46, ALDH18A1, DEFB110, ARHGEF10L, TOMM40L, KRIT1, DNAH5, PSORS1C1, AP2A1, PATJ, AP1S1, PRKRA, CPA5, UROC1, TEX101, MCM5, TMEM179B, FAM111A, GPA33, CREG2, CCDC182, SLAMF1, RPA2, MICB,
DUSP21, NR2E1, TCIM, NPLOC4, RHBDL3, OR1D2, VPS39, SLC39A6, SLC33A2, KIN, ZNF398, KRT8, GFI1B, TRIM49D1, MED25, PJA1, CCDC136, SGCA, RIMS4, MMP25, SYPL2, NCAPG, VEGFD, RMDN1, E2F3,
YTHDF3, MICU1, TCHP, RPS28, AUTS2, METTL24, MED21, GAL3ST2, IFT70A, CFAP95, ADD3, MRPL42, MESD, PECAM1, S100A14, STAT4, LPIN1, GCK, AP5B1, DHRS7, OR2T10, B3GAT1, MCC, MBD3, FARP1,
CHST10, KCTD13, FEM1A, TXNIP, ARPC2, DNAJC27, RBM43, BARHL2, MTM1, DAPK3, PEAR1, KRTAP3-1, SNPH, MED26, LUM, IAH1, PXDC1, MOCS1, NR4A3, BCLAF1, TRIP10, ACTR5, CCDC158, FUT3, FOXS1,
CDRT4, SLITRK6, LILRA4, CXCL5, DCAF4L2, C5orf47, UBE2G2, POLR1A, CHST2, LRFN5, TAF3, INTS3, SEMA4G, NRXN3, CFAP61, SCNN1G, TMCC1, CPSF3, SLC33A1, ACE2, TOR2A, EDEM2, ADAMTSL4, PPP3CB, APOBEC3A,
PNP, VCAM1, CCL26, ODF2L, ADAMTS3, SNRNP70, ATG14, RGS9BP, ACP3, NECTIN3, DHX16, CHD6, MCOLN1, PRUNE2, MRM3, TARBP2, GIMAP4, TBC1D5, SH3BGRL2, PCOLCE, SYNPO2L, PPP1R9A, ZMYM2, PARP11, TPPP,
IFT54, CDH16, PWWP3A, CCDC30, CCDC175, STXBP3, ANTKMT, PEAK1, BTN2A1, LY6K, CASP5, SLAMF8, SDHB, KLB, ZNF835, DNAI2, MAOB, MIOX, CYP3A5, RTN3, TSPAN16, PTPN2, CD200R1, ZBTB12, TSEN54,
METTL4, WDR31, TRAPPC11, USP6NL, PDXP, IFIT2, FAM217A, DEFA6, NPPA, UTP6, TULP2, CRELD1, OR4C16, CBY3, MAPK8IP1, KCNIP4, BBC3, PRR9, TBC1D10C, ENKUR, RPS6, SPRYD3, POLR3E, OR11A1, TERT,
SIRT7, SPACA9, PADI4, CCDC197, SOD1, PPFIA3, KRT77, LIPT2, NUDT12, HAND2, RPL15, SLC27A5, C2orf81, IFTAP, CD244, LMO4, HAS2, FBP1, STAT2, AKT1S1, CREB3L2, GALE, TRAJ27, HTATSF1, DENR,
GRXCR1, FXYD6, TMEM134, DLC1, TMIE, LRRIQ1, MRPS10, SEMA4A, DZANK1, CLTCL1, CNTRL, CADM1, KLK1, CLIC5, COMMD10, CIBAR1, RIDA, LRRC43, NR3C2, DUSP16, ETV1, TCEA1, MPHOSPH6, SF3B1, HYAL2,
PHLDA3, AKAP6, NEURL1, XYLB, CRADD, S100A1, RDH14, PARD3, GRIN2D, NR1D2, SLC10A6, COX19, SDE2, UTRN, BCL6B, SLC35D3, ATF3, PGAM5, GTSF1, GFRA4, ELL3, CA8, CIMAP1A, TEX29, KCNG1,
ADGRL4, INSIG1, PABPC4, RNASE4, ABHD14A-ACY1, POSTN, HECTD1, LMO2, SLC22A6, NPAP1, ERP27, BLACE, DNAH7, PIGR, CAT, PRELP, FOXI2, RNF150, PNKP, KATNAL2, MGAT4A, UGT1A10, DLEU7, POLR3H, PABPN1,
YY1, THBS2, PSMA1, HEBP1, PHGDH, PSRC1, CD5, S1PR1, FBXO41, LBX1, SORCS2, ATF6B, CFAP298-TCP10L, ANKRD13B, AKR1D1, ANKMY2, ZBTB35, APOL6, NOL9, TXNL4A, SLC2A7, TMED2, MYO7B, CHSY3, PCDHB16,
GPATCH2, PIGQ, RBM33, GALNS, CNOT7, CBLL1, POLR2B, FUT9, TATDN2, TTI1, CFAP144, NKX2-1, OPCML, ZNF286A, CD34, POMC, VRK1, NXF1, HSPB6, CTBP1, RPL32, TMEM168, USP51, CYP8B1, REM1,
EPHX2, CCNI, CCDC81, PTBP1, RCHY1, OR52K1, GFM2, GNL2, MGAT5, PLCXD2, DCAF12L2, TANC1, FILIP1L, OR6C76, TLK2, RGS20, IGFL3, WNT7A, FNIP1, APOBEC3C, DEDD, PIGS, HMCN2, ITGA10, TRAV4,
TMEM198, TMEM263, IFNG, PHKG1, MCM7, TNRC6A, DAGLB, POPDC2, SLC25A4, TFDP1, SRA1, PRR5, CAPN5, MACROD1, KLF11, DCANP1, RAB11A, YWHAH, IP6K3, VDAC3, LRRC23, PHF5A, TMEM17, CUL4B, SEMA4F,
RBBP8, ANO4, BTC, TLR3, CKAP5, TRAV30, ANTXRL, H2AZ2, C15orf61, XKRX, RAB2B, CATSPERD, GALNT15, VEGFA, TRAJ18, LEPR, ZNF266, PKD2L2, NMBR, IKBIP, TMEM192, ARMCX1, RPS4X, ADCY3, LRP5L,
GPIHBP1, INPPL1, CHAF1A, HTRA1, DNMT3B, ARHGAP39, WHRN, FBXW2, ZNF518B, CFAP54, CGN, EXOC2, TMEM222, AOAH, C2CD4C, TNF, ZNF529, B3GALT4, KCNMB1, CHD8, SHCBP1, RPS3, MTIF2, FKBP10, C8orf34,
BRPF3, DYRK3, LHFPL5, SRP72, P3R3URF, MUCL1, TAC1, SLCO2A1, PRRT1B, DOP1B, WDR89, ZNF385A, AKAP3, HOXA5, TMEM256-PLSCR3, NETO1, FHIT, CX3CR1, ERVK3-1, SLC16A13, ZNF658, PNOC, FASTK, SYP, TRBV13,
ATP6V0B, GAP43, PNISR, ENTPD7, STRADA, HOXB8, SAG, PITPNC1, LOC102723971, DOK7, FBXO3, CD37, ADAMTSL5, EIF4E1B, ANKRD30A, RNF125, UNC5A, FAM184A, LCORL, MEIS1, ALLC, KCTD4, RYK, XCL2, CNEP1R1,
RTN4RL2, TMEM236, ZNF460, LRFN3, ZKSCAN7, C12orf76, ZC3HC1, SLC52A2, FAM8A1, LANCL3, FKBP1A, ANKRD36, LCP2, ENPP3, IL7R, XKR7, MTPAP, MAPKAPK2, ADNP, ALG1L1P, DUSP11, FBXO28, OR14A16, ARHGAP11A, GOPC,
MTF1, KALRN, SH2B1, XPC, BRAT1, POLR2L, CCNE2, LITAF, METTL21C, REXO1, CPNE6, PCYT2, C9orf153, ADAMTS17, DRC7, ADCY8, MED30, CAGE1, TMEM200A, OSBPL2, INO80B, IL38, CDK1, CYB561D2, ZNF74,
PABPC1L, EGR2, DBX2, RASD2, DQX1, UCP3, LARP1B, IKZF4, PYGO1, TMEM208, C16orf95, GTF3C6, MEP1B, IL12RB2, CIMAP2, ETV3L, MRPL46, REEP5, CFAP45, SSC4D, ZNHIT3, MAPRE3, SIN3A, SLC25A16, ZNF416,
TM4SF19, CD53, GPR26, IER2, C6, PCDHGC4, SEPTIN5, GP6, TET2, KLHL34, IRS2, THRAP3, PITPNM2, NTF3, SYN3, LNP1, CAMP, COL11A1, NOAZFP, ATP5MGL, GATA1, RTP5, ZNF273, LYSMD3, PGBD5,
PODNL1, ZNF300, BTBD2, TRAJ52, C22orf46P, CYTL1, BBLN, PREB, TMEM185B, AKAP17A, PLEKHH1, GZMK, GIMAP5, RAI1, ST6GALNAC1, ORC6, C15orf62, CGNL1, LRIG2, CREBBP, DYNLT5, EXOC8, TRGV9, EMC6, IARS1,
AP1S2, ANKRA2, CCDC89, SLC25A23, SHOC1, ZNF615, NETO2, TAS2R40, GNG10, PLA2G5, CD86, ZNF431, SERPIND1, NUPR1, TRAM1L1, CCDC25, ZG16B, DGKQ, ACTG1, H1-7, RWDD2A, OR7A5, KRABD2, HES1, CD47,
NAA35, ABRACL, PLEKHG4, PEX14, ARID1A, ACOT9, ETV3, VDAC1, SCHIP1, XPO7, ERCC4, RPRM, DOCK11, GSPT2, MPDU1, RAB21, RNF113B, EPN3, SAMD4B, NKX2-3, ATP6V0C, TRAJ28, SYNE1, ZNF26, HS6ST1,
FUT2, ABCG8, FAHD1, TRBV11-3, TRIM40, COL4A3, H1-6, FAM89B, PLA2G4E, ACTN3, ZPBP2, CSNK1A1L, SLC25A53, LIMCH1, PTGR3, ARHGEF25, SIRAL2, GTF3C2, ARPC1A, POLR2J2, MMUT, QRFPR, POPDC3, DYNC1LI1, ZNF177,
SLC52A3, LZIC, GJA5, SLC4A9, MORC2, PSMA2, MNX1, RAB39A, IFFO1, SLC9A4, ETV2, MYH14, SNX13, SMPDL3B, GSAP, CLDN6, UQCRH, HMGB4, TRDJ2, RPLP0, HSPA6, IMMT, MCOLN2, ZNF319, PRDX5,
LRRC25, POLD4, TAFA5, MLPH, GCNA, TMEM147, HTR2A, ENTREP3, ZNF625, HOXD13, DONSON, NXPH4, CBFA2T2, EFNB1, CASP6, COA5, ITGAD, ZDHHC16, AQP10, ULK2, RTL5, NCR2, SIGLEC7, RLN2, LOC102724159,
BRD10, USP10, MROH2B, DGKA, SYT8, ACKR4, ZCCHC18, OMD, MAGEA8, PLOD1, SUN2, SAMD15, CLCN7, UBE2T, FBL, MYL12B, CAMSAP2, ABR, NTHL1, RAB6B, REDIC1, AADACL3, ATE1, TMEM158, ACIN1,
CLASP2, HARS2, DUSP28, TRBV29-1, EDNRA, ALDH1A2, GCNT4, GRIN2B, OR8K5, CDK15, SMAD5, SPMIP1, RNASET2, POU2F3, CSF2, LRRN4, GRIN3B, PFDN4, SRPX2, MRPL44, FMNL3, SLC27A3, MIS18A, ANKFN1, ITGAX,
ZBTB42, FBXO47, ELOVL1, FLT4, MPZL2, TM2D1, KMT2B, SLC27A1, EVA1C, LGI3, MYO1H, APCDD1L, DOK6, CPTP, ZHX1, COPS8, RTL8B, C9orf57, WFS1, PPP2CA, TKT, STK32A, ESF1, PHOX2A, ENGASE,
NPW, TIPE1, MYO1F, SPAST, BTNL8, TBC1D31, IFNL2, PHAX, EIF2AK4, PTTG2, COG4, BLCAP, RS1, ZNF780A, IL20, EGR3, ARHGEF26, CERT1, SERPINB9, KDM1A, FAM153A, HDAC4, AAK1, SIGIRR, HRH3,
IGLV3-19, LSM2, PMCH, NAP1L1, UNC45A, ANAPC10, KIFC3, RABL3, MCM3AP, PLAGL1, SNX25, TEX14, ADGRD1, SERPING1, RASAL3, NAGPA, DDX60L, IGHV1-24, PDS5B, SPACA5, ANKRD13C-DT, INKA1, SMARCAL1, ZNF653, SPTSSA,
PRKD3, EID1, NSA2, JAGN1, KHDC1, TNK2, WFDC11, ELP5, RPF1, MECR, ZNF280A, GRK3, PRRG1, CHKA, DMRTC2, RNF217, FIP1L1, ZNF536, ITPK1, PNMA3, AJUBA, HACD3, JPH1, ADAM10, MARCHF11,
FITM1, NPBWR2, MYLK, ERCC6, TSR3, BMP8B, S100A3, TMEM210, HADHB, TCP11L2, CT83, CPNE3, ALG5, ANO8, OR5K3, GPR107, LIN7C, DHRSX, STARD7, ZNF408, CCDC112, NLRC5, ERLN, H1-2, SIGMAR1,
MROH7, CNPPD1, DSG2, WAPL, GOLGA7, KDSR, ZCRB1, GPHN, COL19A1, TBC1D8B, ITPRID1, AARD, SERF2, SASH3, FGF11, SEMA6B, MYO1G, BRDT, GABRB1, DSE, POP5, PBRM1, RAB5IF, TRAT1, MASP2,
WDR12, NAPB, CXCR5, NMT1, PLA2G4C, POLR3G, GRIK4, FKBP7, NBEAL1, ANGPT4, DEFB119, CYB5R3, ADH1C, ISG20, UGT2B7, GLIS3, HHIPL2, TMEM184C, YEATS2, USH1G, UGT2B15, RNF135, EFHD1, RAB11FIP1, KLHL20,
REPS2, CRTAM, NSMAF, CACFD1, TPRKB, TBX19, MMD2, CAMK2D, PPP2R3A, CRACR2B, CCDC166, LUC7L3, ZNF491, CTSL, PITPNA, ZNF560, NRAS, SMIM8, GYPB, NMUR2, CMTM7, GHDC, SIT1, GASK1A, LRRC8A,
FAM187B, POFUT4, LGALS7, DR1, TRIM23, MPZL1, TRBV7-3, RP1L1, PRXL2C, ATXN7L2, GCGR, MFAP3, TYRO3, CLTB, GPRIN3, ZNRD2, GJA3, CCL13, PXMP4, TJP1, WDR46, SLC5A12, ZNF264, TXNRD1, FAAH2,
LRRC9, NPY, KDM6A, TNIP3, NOXO1, NKX1-2, NLGN4X, FOXRED2, MYZAP, PTPRU, NSMCE3, LRRC40, ZNF527, CALCB, TIAL1, NUCKS1, INSC, TAF6, GFPT2, TMPRSS6, HMX3, ASIC4, CFB, INSYN2A, SIPA1L2,
ZNF519, DDX10, LCA5, MEX3B, COG8, IL1RAPL1, ARL6, GIPC3, NCSTN, STOX1, TEX51, OSCP1, HEATR5B, TCEANC2, RNF157, POP7, VSX1, RNPEP, SERPINF1, DUS4L, GNPDA1, ECH1, ADSL, ZNF287, CARD19,
CTRC, TMEM52, SYNE3, DDX19A, FCHSD1, CDCA8, PSMD10, RPL10A, OXNAD1, RBBP8NL, NEURL2, RBMX, RPL26L1, S100A11, LYZL2, TNFSF12, AP3B2, CCDC134, PCDHA13, PGAP4, SNX14, PSMC3IP, MMP9, IFITM3, FBXO30,
CNPY1, ECPAS, MRE11, MBOAT1, SLC15A5, ZCCHC10, SPC24, RELL2, PBX2, NPTX2, PLIN5, RERG, STAT6, FANCA, CSTF2T, C3orf85, NOD2, NBR1, NPVF, CLSTN1, SLC26A5, ATG4B, C1orf50, BEST1, PDGFA,
NDEL1, DGKI, SIRPG, ZNF684, MICALL2, NASP, TRBV12-4, TTPA, SLBP, UCMA, CIRBP, BICDL2, PTGFR, MAML3, SLC12A1, CNTNAP5, MANBAL, NET1, HOXB4, EP400P1, ALAD, OR10V1, APLF, ADAMTS14, BMP1,
RPA1, PRSS12, ZNF696, HPN, C3orf80, TGFBI, FTMT, CDH3, RPL34, ERAP1, H2BC18, STK32C, DGCR2, SLC22A1, BTLA, DDX43, POLQ, OOSP4B, REEP1, MEX3C, ZNF860, SHKBP1, CCDC157, PFKFB2, HSPA1L,
TPM4, TRIM35, STK16, SENP2, DIS3L, LPAR1, PLEKHG6, NARF, RHBDL2, OBSL1, PLPP4, GBP6, THBS3, VPS35, H3C15, SLC25A11, MORN5, GNG4, GIPR, ANKFY1, CMBL, NCBP2AS2, ALAS1, EML5, ALG10,
TMEM248, TNS1, FAF2, IL2RA, RPS18, ELL2, KCNG4, LYPD2, GLB1L, RPP25L, ASNS, MAMDC4, ME1, PLA2G2E, SLC39A7, CNN2, DAW1, VSTM5, RAD54L, PLXNA1, ZFHX3, AZU1, CLEC19A, GAPVD1, BPIFC,
LENG8, SGPP2, CKLF-CMTM1, ORC2, ZNF19, MAVS, ANGPTL7, SOAT2, XKR4, NT5C, GRAMD2B, RBM12B, CDH19, CUEDC2, G6PC1, IGKV1-37, B3GALNT2, NDUFA12, AMMECR1L, DGKD, ZC3H12D, UBE2A, RLBP1, TRIM41, ACVR1C,
ESRRB, SLC71A2, NRK, PIKFYVE, ANKAR, BEAN1, GSTP1, NCOA2, LRRC3C, SAMD8, MTREX, ADIRF, CPA6, MMP20, ALDH2, PNPO, JAK3, ZDHHC2, PRRG2, SYNGR4, VIP, ZNF547, NF2, PITX2, LY6D,
ADCY2, CAPN2, KRT222, DCT, HYAL1, ZSCAN5A, ZNF572, HNRNPLL, WHR1, HAPLN1, ESRP2, FAM133B, STK11, SCTR, PDIA6, TIMP3, MGAT4C, RASSF10, IMMP2L, MR1, URM1, SPPL2C, CPSF6, ZNF556, NR2C2,
CHMP4B, ARL8B, PCBP2, IFI27L2, M6PR, NEK7, SKOR2, CNIH3, HECTD3, CER1, MLH3, NIPAL1, PRR18, LYPLA1, MPV17, POLR2I, SRP9, BAX, MLF1, CIDEA, CYS1, CASR, SLITRK5, ZNF423, ASB5,
PHPT1, NAGK, ZNF32, CCDC169, FUBP3, MMP15, TBC1D20, LRCH2, LIN54, SIAH1, TBC1D25, TENT5B, CFAP47, MAB21L4, TFAP4, PRPF38A, FBRS, COCH, NUDT18, LMBRD2, CCKAR, HNRNPA2B1, CAPZB, PGLYRP4, ZFP82,
NKAIN1, PBX4, CCDC73, CDYL, PRAC1, SLC6A2, JPT2, ACBD4, PLLP, TNIK, NAIP, DEPDC1, TNNT3, PRR11, ZNRF4, NKX2-5, L3MBTL4, TIMM9, NSUN6, PALMD, IGF1, ZNF638, LOC102724560, ADPRH, TRAPPC2L,
VNN1, FGFR2, NDUFB4, MAL2, PMP2, TGIF2, SCFD1, SBK3, EIF2AK2, ZFAT, TXNL4B, XRCC5, SPIN3, EXOSC5, SLC5A9, MOB1A, PRND, PSMB9, PARP16, MAEL, TACR1, NFATC1, PCDHB6, UBE2U, R3HCC1L,
SEMA6C, CHURC1-FNTB, USH1C, PLCB1, TDRKH, ZNF765, CFAP97D1, CXCL6, POT1, GYG2, ECSIT, NUDT13, EME2, RACK1, MEOX2, UNC13D, VWC2, NABP2, ACVR2A, NEURL4, CT62, PIK3IP1, STARD5, ZNF660, ATP6V0D2,
SHISA6, PEF1, EIF6, DOCK1, OR5B17, VSX2, CD300E, ROPN1B, KIF27, FADS6, CIB3, COLEC12, SETX, ATP2A1, SDCCAG8, PGPEP1, NPAT, ZNF551, SGSM3, SIRT1, DARS2, CDK19, CAMK2N1, MIGA1, CNR1,
ZNF483, CTNNAL1, SYNJ2, HOXC9, PCDHA4, SLC66A3, TRMT44, ZNF490, ARHGAP28, TRPM8, SCARB2, CNRIP1, IGLV1-47, DRC4, FOXO3, SIGLEC10, APBA1, NRN1L, TNK1, SEC16B, MEX3A, DDR1, FH, RGS16, XXYLT1,
MSRB1, PKN2, C4orf51, MAFB, LIPE, URGCP, VIL1, ADAMTS20, NKIRAS2, RTEL1-TNFRSF6B, NFU1, BHLHE40, PDE9A, POFUT3, RBAK, SACK1A, FMR1, STARD9, CMKLR1, ATP5MF, EID2, TRAJ47, SPMAP2L, PDPN, PKP1,
ZNF805, SMARCA2, HMGXB4, FNDC7, CALB2, ZFP3, MATN3, TOP1MT, TMEM150B, PUS7L, VAMP5, RIOK3, ADAT2, GREP1, MCAT, FHIP2A, LTB, RAB8B, PARK7, ZNF711, GSS, RAD9B, PLCL2, ENPP5, CYB5D2,
MAP3K14, LDLRAD2, FGL1, AGA, CCNG1, PPP4R2, MAGEF1, PFKFB1, SRSF6, ZNF317, TMT1A, CSK, RHBDL1, UBFD1, CDH11, KIAA1191, SBK2, SH2D3A, CACNA1B, TRPM4, GSDME, COPG2, MTHFD1, DRC5, CAMK2A,
ID3, COL7A1, CCN1, TPM1, BAG4, ASAP2, CHRNA4, PGAP6, OTUD3, MPO, TYRP1, HAUS2, DNAJB12, SH3D19, TMEM106C, ZC3H18, ZBTB4, EFS, ATIC, RGS13, NLRP7, TRMT5, SPATA17, CES5A, CDKN1C,
ZNF727, AQP1, LRCH3, LRRC52, ZDHHC4, GSG1, GDF15, BEX4, CACNA2D4, LYRM9, IQGAP1, GPHA2, RAX, YTHDF2, TAF1C, CASQ2, GRK2, MED27, CPT1B, SERTAD4, CHML, RBFA, TRPV2, RAB18, LDHA,
UBE2V2, PHYHIP, PROKR2, FPR1, NUP205, AMN1, ZNF253, SENP3, PTPRN, ARHGAP4, LRRC59, PLA2G4F, CST6, AMER3, LDHAL6B, MRPL41, MLXIPL, TRIM10, TRAJ61, SENP8, PIGG, SMC1B, C19orf73, INTS8, LRIF1,
ABCD3, EPS8L1, RNF167, PIMREG, SLC35F1, TRMT61B, DLEU1, PRR12, GJC1, NAA20, SP9, C1RL, CLK4, CHPF, LILRA1, MPHOSPH9, ADRA1B, DLL1, ATPSCKMT, SAAL1, LAMB1, FCN2, ID2, BTBD7, MOK,
CCDC24, GGTLC1, TMEM18, PAX4, FOXL3, JAG1, CLU, ELMO2, WDFY3, PPP1R17, TUBD1, CCL7, RARRES2, GEMIN7, CDKN2AIP, CHADL, C14orf39, EIF1AX, ATXN7L3, COLGALT1, PSMC3, TOE1, TRIP12, GOT1L1, HSD17B7,
HMGB1, TLDC2, SLC6A13, TRAV13-1, MAGEE1, AK2, FAM178B, PEG10, LRP8, WDR24, RAET1L, APELA, NUP35, FGF6, RAB33B, SLC30A2, PHACTR3, HSP90AB1, RGL2, DPP8, ARRDC2, WASHC3, UHRF2, ARID3B, TRIM58,
METTL17, SLC30A7, ZNF791, SALL4, KRTAP19-3, FIBP, AMIGO3, PHYHD1, SND1, NBPF19, TMCO6, NSMF, DUSP29, LCE1C, CYB5A, COQ2, TRAJ50, BAZ1A, DNAJC9, MDC1, SEMA3F, DRP2, NPY5R, ISG15, DPM3,
PRPF6, ITPA, ZNF106, E2F4, AKT3, SCRN3, ATXN2L, PPIL6, SKIC3, PMEL, MAPK8IP3, PPTC7, UCHL1, GLP1R, GOLGB1, CACNA1A, ORM1, SYNJ2BP, SOCS1, ELOVL4, LINC02694, PPP1R13B, ZNF324B, SNTA1, KBTBD2,
PFKFB4, TSG101, IQCM, TMEM141, WDR6, PKIB, APOL1, RPL18, PGLYRP1, NFIB, PTCD1, SBNO2, HUS1B, FAM20C, MRPS35, SLC34A1, ZNF444, PSMC5, GMEB2, RPS24, IGLJ7, WRAP53, SEC63, TGFBR1, EML3,
GCLC, TEX48, MAP10, POU4F3, KRT86, ZNHIT1, KATNBL1, CAMK1D, TMEM9, CCDC51, PAEP, SEL1L2, ATP12A, JAKMIP1, LSM6, ATN1, FBXO46, ANKLE2, MFF, RWDD4, TMPRSS11F, ART3, ZP2, PAAF1, RFC2,
NUDT2, CEMIP2, PCGF3, NR0B2, LYRM1, RBPJ, IGHMBP2, STATH, SURF2, PNCK, MBLAC2, ADAM8, DCBLD2, RBM10, ESPL1, PKNOX2, COPS9, AIPL1, CRLF1, AP1S3, ABI1, FAABTP, METTL22, OR51B5, ATP2B2,
TMEM117, MTO1, GLMN, EFNA1, C21orf91, KIF4A, FRRS1L, C1orf53, CRISP1, RAD54L2, SAMD9L, HS1BP3, ENPP4, MOGAT1, DKK1, IQUB, CLEC11A, NIPBL, KCTD17, DDX31, SMARCA4, SLC4A4, TRIM60, TBCA, PRKAG2,
FAM216B, THSD4, ZBTB9, ZNF623, AGT, SETDB2, NAMPT, SPG21, PIGC, KRTAP4-1, CD2AP, ABRA, LRIG3, RGS5, RAB20, ORC4, KASH5, LRG1, TMX2, C8orf33, CLDN4, STMN4, NARS1, ABRAXAS2, NTMT2,
MAS1, WIPI1, EGFR, RAG1, STYX, AIF1L, ZNF35, SCARA3, DLGAP3, ASIC3, ACAP1, COIL, HNRNPA0, CYP7A1, PAQR7, LRRC46, FSCN3, ZNF681, RCC2, ARG1, SLFN11, ST6GALNAC2, C1QTNF12, NKX6-3, STIMATE,
GJC3, OTOR, MCOLN3, UNC5B, PDE11A, EHF, SMC5, TTLL11, ART5, NHEJ1, SUGP2, CLIP4, KCNN4, MRNIP, FAM124B, ATAD5, PEX7, ATG9A, USP29, BARHL1, EIF1AY, ZSWIM4, SPACDR, LRRN3, TBCEL,
LRRC34, PIAS3, SLC22A11, FHIP1B, TMEM233, KLHL9, TRAC, RAB3A, ARHGAP35, ZIC4, KAT14, GRIA1, IGLV4-69, TERF1, ZNF541, UPK1B, NPAS1, PCK2, SCUBE3, COX15, SVIL, SARNP, GPR139, GOLGA8B, CLIC4,
STPG4, CYP4F11, PAXIP1, METTL21A, MMS19, TRIM62, HSPB8, ARID4A, ADRB2, IL1B, MAP7D1, SORBS2, CIART, ARGLU1, GDPD3, S100A5, PCDHB4, POLR1E, LRRC8C, GALNT10, ITGA7, G2E3, DHRS7B, EPM2A, ZNF345,
SDHC, NSUN2, SEC11C, LIPC, IGLON5, TPM3, ATRIP, EIF3M, OR4C11, TAOK2, NRG2, KIF3C, IL36RN, L1CAM, NDUFS3, TM7SF3, CUBN, MXD1, SYNC, ATP5F1EP2, CRIP3, RTN4RL1, PICALM, NAP1L4, DHX35,
P2RX1, NGF, SDF2L1, NAALADL2, ZAR1L, SLC40A1, NBPF26, MMP17, TEX30, NR2E3, IRF8, HMG20B, PPP2R5C, USP22, MGST3, RPP25, MAGEB1, GRM1, PYCARD, TCERG1L, GDPD5, ZDHHC3, MYL9, XRN1, RELT,
MT2A, RPGRIP1L, ZNF543, F10, AIFM3, CTRB2, CDR2L, ZNRF2, KRT19, MSMP, ZNF141, KCNA4, CDK3, SLC35E4, S100A10, GRID2, RPP21, SEC24A, RFTN2, BNIP2, COL4A2, SCML1, RBMS3, RPS15, TNFAIP1,
TMEM132E, TREH, CFAP210, FAM216A, SLC39A2, CCM2, NKX1-1, THSD8, MSH3, RPL36A, GMEB1, IRAG1, CORO1B, RESF1, DPM2, PRPF40A, PLCH2, LYSMD2, NTRK3, CDC40, CDV3, THAP4, HIGD1C, CRYGN, TUBAL3,
POGZ, PPARGC1B, OSTC, ADGB, USHBP1, CCDC122, TGFB3, OR52I2, SYDE2, ECHS1, GPR12, KPNB1, MMP19, DYNC2H1, TGFBR3L, LMTK3, FAM168B, MAPK13, FSTL4, APOL3, SLC9A8, RECQL, TRPA1, NUDT6, SHROOM2,
C15orf40, SLC7A9, GPR146, SHROOM4, RUSF1, SQLE, GPR158, MRPS34, DIP2A, ZNF311, WDR25, TTR, FCRL6, IP6K1, PGM1, AGO2, MAN2A2, ACAP2, NQO2, AKR1B15, EIF3F, ASPH, SEMA6D, KCND1, ARL13B,
S100A2, LARP4B, CPAMD8, GNG5, ABI2, DBNL, ACSL6, ZNF677, PHOSPHO1, SLC25A28, SFR1, COPS6, RBM5, LCN10, OR1J2, LEMD2, MLLT1, NDUFA13, IL11RA, RGSL1, SMIM1, C2orf42, OR6Q1, TRAPPC3L, INCA1,
TMEM121, APPBP2, SLC25A1, OPN5, SEMA3E, TMEM154, TAF10, S100A9, SHISA5, TXN, DSC2, MRPL12, FAM237B, CASQ1, SSR3, IGLL5, RBBP9, ZNF28, TMEM63C, PXDNL, ADGRF4, RPS17, SEC31A, GPR87, CD2BP2,
BID, ZNF784, DNAJB6, PGP, EEF1AKMT1, CMIP, KLF10, TTLL2, NRAP, TTC39B, DDHD1, FXN, ARL2BP, TCF12, C13orf46, SMYD3, NDUFS6, APOBEC3G, EPHB3, DYRK1B, TRGJP1, MAOA, TNFRSF6B, RING1, ZNF774,
ZC3H4, KRTAP10-12, TRIM55, PIAS4, DYNLRB1, SYNGR1, C19orf25, LYRM2, FAM234A, TRERF1, STK38, PRSS50, CCT6B, ADCYAP1R1, CUTA, CCDC14, CEP44, FAM151A, GRIFIN, KLK6, FCGR3B, ZNF829, CCNY, OMA1, SARM1,
FGFR1, MRPL47, NAXD, PHF8, TGM2, ACTL8, TMEM44, RPS12, ACTL9, ADSS1, DERA, DNAJC10, ZNF92, GRID2IP, BPIFB2, ZNF576, CACNA1C, GSTCD, ALDH1L2, ACACB, TMEM229B, ONECUT3, RGCC, SLC22A23, MTARC2,
BRF2, RETREG3, SPHK2, TLNRD1, ZNF568, LYPLA2, NAV2, ANXA4, SPATA33, TAS2R19, ZNF224, LRRC36, ACTL10, PRSS55, LIG4, SMG6, PEDS1-UBE2V1, OR4K2, PGAP2, MITD1, MYO3B, SNAPIN, TLCD4, PIGF, ATXN10,
SLC39A14, DDI2, SDHAF2, PLTP, EIF2D, TOR3A, WDFY2, SNX32, ENC1, VN1R2, NHLRC1, ZNF714, CYB5R4, NAT9, NDUFB11, PTPRB, VNN2, PGK1, ZNF202, ADAT1, MAJIN, LITAFD, DIRC1, ACOT7, DYRK2,
RTTN, ALKBH3, WDR44, CLIP2, CR1, IL20RA, RAB6D, SUPT7L, MECOM, DRD3, IL17RA, GPR155, SPATA16, SAMHD1, PRMT2, OTUB1, C11orf87, MAP3K4, METTL25, RMND5B, OR5A2, SRP68, SYCE3, MTMR8, OBI1,
RPL21, NCF2, PPEF2, WDR13, KRABD4, CRY1, KRTAP11-1, CCNT1, DCBLD1, RNF185, TRBV27, FSHB, CD3E, SLC35F4, GALR2, INPP5F, DHX57, KCNF1, AIM2, IGDCC4, MTX2, SAMD14, GPR150, TRAJ59, UBTF,
LMLN, CABP7, CCSAP, SCMH1, EIF2S2, MKNK2, ATRX, ZNF841, STAM2, TMEM186, TSPAN32, MRPS7, GPR176, OR13A1, RAF1, ZNF396, CCP110, ZNF304, HAUS4, EGLN2, DNAJC5B, MX2, D2HGDH, LRP11, ZNF652,
RUVBL1, ZFY, ASAH2, TLL2, FSD1L, VPS29, STRN, UCN, MCMDC2, NXN, SOS1, TRAV13-2, PAK1IP1, FOXQ1, SMPD4, LUZP6, TSGA13, ALG1L2, LMNB1, DUOX1, DUOXA2, OFD1, KIAA2012, NRG1, GABRR3,
TEKT5, ZNF497, TENT5D, MRPL35, OR5AU1, XRCC6, HPDL, CHP2, PM20D1, SCG3, ANXA10, ANGPTL3, ZNF205, C1orf232, PNMT, LUZP1, ZNF770, SHLD2, GIGYF2, EXOSC2, B4GALT3, FLT3, SMIM13, BEX3, LIN7A,
PRKAG3, CD63, HSBP1, PCNX1, ZNF624, PMPCA, THOC7, C22orf39, FBXO44, SYCE2, RUNX2, FAM240A, RB1CC1, MZB1, PDE7A, FCHSD2, USP7, CCK, BMP8A, LZTS1, NCOA6, EFCAB13, YRDC, ACP7, GAR1,
LCE1D, FANCF, AGBL5, CD24, PTPRG, COX17, SLC16A3, LBX2, PRDM14, FAM162B, PTPDC1, NRM, SLC34A3, PTPRJ, GAN, ALDH3B1, LRRFIP1, ARMH2, CLEC16A, RPS6KA3, ANKRD6, PRKCI, ZBTB44, MT-CO3, TRIM2,
FNTA, OR4K17, PINK1, ZNF112, LACTBL1, REG3G, PCDHA5, WASHC2C, PDK1, SMAD7, TTC16, UMAD1, ACADS, TRBJ1-4, CHRNA10, SLAIN1, TNFSF8, GPR34, GNA11, SLC28A1, VAMP7, KNL1, MTMR1, KIAA0319, YES1,
FOXA1, NTRK1, ZNF705A, CYTH3, SLC6A1, NAPA, PDCD6IP, NAT8, ADAMTS10, CEP170B, ZBTB21, NELL2, HAO2, SH2D2A, TCEANC, NPTXR, C11orf96, WBP1L, PRSS53, RPL12, VARS2, NT5DC2, FITM2, COQ3, ZNF18,
ADAMTSL1, GABRE, TMEM43, DTNA, PCDHGA7, WDR75, STXBP1, CMTM6, METTL13, NEU2, CMPK2, PCGF5, UFD1, CRYBG2, HTR2C, IQGAP3, TRIP11, RTKN2, IARS2, ANKRD30B, CEL, ABCC9, AK3, EPHA2, EPGN,
ANAPC4, CEBPB, BET1L, NUCB2, IGFBP5, IRF5, SMAD4, F2R, TRAJ37, TP53BP2, GARS1, DHX29, S100B, ZBED5, ERVFRD-1, DKK4, TNFSF15, ARMCX2, KSR2, TLCD1, ATP6V0A4, CLMP, TRIB1, KNG1, TEX46,
TOX3, MYOD1, ANP32B, DNAAF10, MUC1, SMIM32, RFK, GREB1, RFX4, IGFALS, FAM76B, MYLK4, CFAP300, LSAMP, GTF2H4, FBLN1, ZBTB17, CNIH4, TP53I3, ZNF180, C20orf203, CDC26, C14orf180, LRP12, LY6G5B,
SYNE2, ADAM11, LIG3, FAM120B, GABBR2, NFRKB, OLFM2, OR52H1, NCAPD3, MBTD1, NBPF14, CRABP2, DNAJB5, SIX3, SPTAN1, HID1, PLS3, KIF7, KRTCAP2, SYNGR2, SMOC2, OCM, PGA3, MRPS18A, GPC5,
ERLEC1, MCM9, ANKS4B, CFAP184, MEN1, DNER, CYLD, FGB, NRG3, AMH, CDH4, TRIB3, STRN4, CEP70, HDHD2, FBXL7, MTMR4, ZNF880, CORO7-PAM16, BAHD1, SFRP2, PDCD2L, BRME1, RNF40, KLRG2,
NPAS2, PAX1, SLCO2B1, TIAM1, SYTL1, IGLV2-23, PAPOLA, PRPF38B, CYP19A1, CEP43, BMP2, EIF3I, TFAP2C, ATOH8, SIRT4, PELI3, CCL1, ENSA, NT5DC3, WDR55, GDPD1, OSBPL1A, NSUN5, RAVER1, ATAD3B,
LYPD6, PFDN1, UBR3, FGF9, SOCS7, SRRM2, CADPS2, FBXW12, BSDC1, EXOC1, GJB3, GAST, FZD1, TNFSF10, EAF1, ATP6V0A1, PRR30, CYB561, GRPR, CCT3, OBSCN-AS1, STX16-NPEPL1, TMEM250, CCNC, ABHD1,
MUL1, TARBP1, HTR1A, MRPL38, PCDHGB3, ELF5, APBB1, TSEN2, CAP2, TRMT112, UNC13C, SMIM10L2A, ABCA3, FAM163B, USP39, MFAP4, ENDOD1, RARG, ARPP21, MMP23B, TEKTL1, ANAPC5, GAS2, TNFRSF25, BRSK2,
MYOF, FBLN7, NOX1, ZNF707, KLHL31, CHRNA5, RPS20, ZBTB8A, ASB16, EYA2, VIRMA, FGF4, PYCR2, TRIM74, CHD9, IGLV5-45, TKTL1, TMPRSS7, GABRA3, LZTFL1, ASCC2, TADA3, BAP1, HAP1, ING1,
ZSCAN5C, ROBO3, FRS3, PRKAR1A, CRISP3, BORCS7-ASMT, GRINA, FBXW4, CROCC, ZNF142, MAB21L2, EVL, LAGE3, SYT4, USF3, CD14, SYT2, ASRGL1, PDK3, ZNF674, FASTKD1, RDH8, TCAIM, CD300LB, TUBA1B,
EFCAB8, UGT2B4, ARVCF, CLDN8, POU6F2, MRC1, N4BP3, C6orf52, SLC46A2, CFAP20DC, BCAR3, FHIP2B, ZNF175, ZNF236, ITGA8, ARG2, GOLGA3, PPP2R5D, SLC26A11, USP31, MYL6B, RANGAP1, ZNF570, ATP6V1G1, PGCKA1,
KCTD21, EEF1D, DHRS12, ERGIC2, CORIN, CLCN3, LEPROT, POLH, CNIH1, WDR91, SNRNP40, ZNF10, C5orf67, CFAP53, DVL2, ZNF678, SEMA4D, MZT2B, CYSTM1, TELO2, ZNF282, HSD11B2, MYD88, NKD2, RTCB,
RNF168, HACL2, C12orf57, NSD2, HAPLN2, SLC35A2, HYCC1, DOK1, DTX3L, GNAI3, RNLS, CCT7, CHMP5, MAP4K4, ARHGEF12, DENND1A, OTOP2, SPC25, SURF1, CHRM5, SMO, LRRC37B, STPG2, HDAC3, RBM6,
SLC5A5, SRGAP2C, TAF1, DCAF13, ATG2A, ZNF438, PDK2, ABAT, PEX1, THAP9, KIAA1328, SLC45A1, SPIN2A, CLUL1, ZNF619, RBMS1, SRRD, GTSE1, PLCXD3, MARK1, SYNPO, CHKB, UBE2O, CDCP2, MRPS6,
RAB39B, CFAP70, M1AP, PDSS1, LACC1, NDUFB10, QRSL1, ALG6, CBX5, INTS15, TSHZ3, DEF6, SLIRP-OT1, PIERCE2, IQSEC3, MRPS14, PC, CCR1, USP49, AK9, SF3B2, TERB1, NHP2, CCDC78, ZNF620,
FCRL3, SERINC5, DRC10, SERTAD1, GPSM1, FLT3LG, KIAA1217, KCNAB1, MSRB3, ADAM18, TK2, ARHGAP26, HAAO, RPL7L1, TEX11, AGO1, MTARC1, RBM48, TFB1M, LRRTM1, PCDHB11, CACNB3, KRT1, IRF2BP1, SLC9A7,
CSKMT, REC8, MAPK9, GABRA5, USB1, PIK3CA, ZNF385C, POU5F1, SFXN1, UBAP1L, KLHL28, MFN1, ERVW-1, DDX39A, SSH2, SYTL4, SVBP, PKIG, KRT3, FUOM, SERINC2, BMI1, TMEFF2, EEF1E1, SCGN,
MPP1, IGHD5OR15-5A, PCDHAC1, ALG3, HDAC11, RPS15A, CCDC142, HSD17B10, TRIM69, MICU3, BEGAIN, NUDT16L1, LRRC61, P2RY8, EZH1, SLC19A4P, SNN, PIGN, CARD8, YAF2, LAMB3, TFAP2A, SLC6A20, RCAN3, PRLH,
SOFU1, CENPS-CORT, HDAC10, HLA-G, FLOT1, GLO1, CDK8, MPI, ARHGAP5, SLC7A5, TPST2, SLFN14, CALCR, INTS10, CD209, CATIP, C8orf82, TESK2, GNAO1, CERS2, MRPL16, MATN2, GNLY, INSYN2B, DLK1,
NEU4, MTERF2, CFDP1, COQ6, DYDC1, APOL2, VPS45, ARMH1, TMEM74B, TRBV2, GPX3, MED15, CD48, NUDT3, DDX4, CHTOP, LST1, TRAFD1, E2F2, GASK1B, PDX1, TTPAL, PKMYT1, SRSF9, PIGT,
STAC2, NEUROD2, BLVRB, SDHA, MYO3A, AQP6, ATG16L1, RWDD2B, FAM180B, PTCD3, SRBD1, TLR7, METTL15, ANKRD45, TMEM109, NUMA1, ASNSD1, SLC26A1, LACTB, RHCE, ARF3, PCDH19, MARVELD3, CFAP141, SLC8A2,
CHD4, RPL27, LSM7, ADD2, TMEM119, UACA, TARS3, RPN1, NR2C1, SBF1, BTD, PTPN5, BHMT, RNPC3, ANKK1, ZEB1, TOR1AIP2, CNOT6, CYP24A1, TIAM2, SEC24B, WASHC1, ANXA6, STX3, NECTIN1,
CERCAM, KRT4, KEAP1, TSBP1, AGER, WWC3, TMEM164, ABCE1, CCDC150, TBC1D10B, TMEM68, PARP6, C21orf58, KCNC3, A4GNT, HEY1, SYNJ1, RGS18, POU2F1, GSX1, FAM13C, KCNS1, DCAF11, BNIP3, ENTPD2,
ZNF7, OR2M3, CARMIL1, DCSTAMP, C5orf24, CUL9, HLA-DQA1, KCNAB3, CAVIN4, HRCT1, ADGRE1, CEACAM21, STX5, HLA-A, SNX18, FOXJ1, CNOT4, IGSF21, DMXL1, MANEA, ZNF616, GFM1, PCSK7, NEDD4L, TDRD6,
ARHGEF17, EDDM13, PLXDC2, ZNF763, TNFRSF10C, SLC38A9, DIPK2A, ZNF768, CSMD2, PCDHA8, ARHGAP23, BOLL, CLCNKB, TBX3, SKIC8, HELZ2, NDUFS1, SMG5, IGSF1, DCAF15, SPRR2G, SCP2D1, PRKCZ, LRTM1, TAF13,
NRBP1, RAMAC, PXYLP1, KCTD18, CCDC87, LRRC4, NEIL3, C4orf36, ZNF22, C1QA, NR3C1, CS, TAOK1, CNOT12, DCAF12L1, TLE5, ZFYVE19, ANKRD36C, CNOT3, LY6G6E, PCDHGA11, MSL2, HNRNPH2, CSNK2A1, THBS4,
GRWD1, KCNC4, OR2J3, APOBR, GTF2IRD2B, TOX, RXFP4, PEX11B, SLN, TRIM28, STYXL2, BRI3, TREX2, GSTA2, P2RY13, LSM4, SARDH, C9orf72, CIMIP6, FAM171B, PTPRS, MACC1, GLI4, ITIH4, TEKT1,
GOSR2, LRP5, BTBD16, NBL1, CIMAP3, MOG, SLC35G1, WDTC1, ESM1, DKFZp313A047, ELOB, NPTX1, KIF22, NADSYN1, GPR37
